GO Biological Process GeneRIF
Organism: Drosophila melanogaster
Source: FlyEnrichr
Each entry lists genes linked to the term through PubMed papers that mention both.

dpp, cad, apt, Rel, Stat92E, hh (somatic stem cell population maintenance (GO:0035019))
CycE, Nrt, Ama, Dfd, Abl (specification of segmental identity, head (GO:0007380))
CycE, Nrt, Ama, Dfd, Abl (specification of segmental identity, labial segment (GO:0007381))
CycE, Nrt, Ama, Dfd, Abl (specification of segmental identity, maxillary segment (GO:0007382))
betaTub56D, Cep135, betaTub85D, hmw, Cog7 (sperm axoneme assembly (GO:0007288))
Trf2, ProtB, ord, Mst77F (sperm chromatin condensation (GO:0035092))
yuri, Nap1, bb8, mil, sbr, gish (spermatid nucleus elongation (GO:0007290))
p53, lok, how, bam, chb, bel (spermatogonial cell division (GO:0007284))
192347, SPR, Tg, Mip, Rel (spermidine biosynthetic process (GO:0008295))
192347, GlcT, Sap-r, Spl, schlank, Sply (sphingosine biosynthetic process (GO:0046512))
Klp10A, sau, CYLD, IKKepsilon, Klp61F, SAK, spn-F, chb (spindle organization (GO:0007051))
iav, nompC, Cirl, nan, Syx1A, Ets96B (startle response (GO:0001964))
mir-125, N, chinmo, Wnt4, Piezo, nanos, mira, aPKC (stem cell division (GO:0017145))
Npc2a, Npc1a, SREBP, Nct, Hr96, mTor, schlank, Appl (sterol homeostasis (GO:0055092))
Marf, trpl, DAT, vvl, kni, hh (sterol transport (GO:0015918))
192347, Pdfr, Itpr, Stim, Orai (store-operated calcium entry (GO:0002115))
mus81, DNAlig4, okr, Su(var)205, bw, Blm, spn-A (strand invasion (GO:0042148))
p38b, Tak1, Lk6, eIF4E1, slpr (stress-activated MAPK cascade (GO:0051403))
wupA, Mondo, Eb1, shot, rhea (striated muscle contraction (GO:0006941))
CycD, SdhB, Cdk4, Indy, mRpL12 (succinate transport (GO:0015744))
Papst2, Hs2st, pip, Hs6st (sulfation (GO:0051923))
sgg, ric8a, Fmr1, CanA1, sra (synaptic target inhibition (GO:0016201))
oc, Lar, stan, Rho1, Ptp69D, gogo, Cyfip, 47092 (synaptic target recognition (GO:0008039))
192347, eas, Ca-alpha1D, kay, Smn, SLC22A, CaMKII, qvr (synaptic transmission, cholinergic (GO:0007271))
Dap160, pix, Nrx-1, scrib, brp (synaptic vesicle clustering (GO:0097091))
l(2)gl, Dap160, Rab3, Hsc70-4, shi, Syt1 (synaptic vesicle cycle (GO:0099504))
Rab3, unc-13, Syt1 (synaptic vesicle docking (GO:0016081))
Bsg, Ten-a, alphaSnap, Ten-m, comt (synaptic vesicle membrane organization (GO:0048499))
Chc, Syt1, Snap25, Dab, comt (synaptic vesicle priming (GO:0016082))
Hip14, Csp, CASK, Nrx-1, unc-13 (synaptic vesicle targeting (GO:0016080))
cac, Rab5, sky, nSyb, Vha100-1 (synaptic vesicle to endosome fusion (GO:0016189))
C3G, koi, klar, pch2, Cenp-C, cal1, cona, mud (synaptonemal complex assembly (GO:0007130))
smo, Mt2, osk, hh, mEFTu1, gish, MCU (tRNA catabolic process (GO:0016078))
smo, Mt2, osk, hh, mEFTu1, gish, MCU (tRNA metabolic process (GO:0006399))
Pdfr, Ddx1, Suv3, Slbp, eIF4E1, RNaseZ (tRNA processing (GO:0008033))
Mt2, RNaseZ, osk, mEFTu1, MCU (tRNA seleno-modification (GO:0070329))
Ilp5, TkR86C, TkR99D, natalisin, Tk (tachykinin receptor signaling pathway (GO:0007217))
su(sable), Ssu72, Wdr82, del, Pcf11, polo, rhi, cuff (termination of RNA polymerase II transcription (GO:0006369))
192347, Dref, mTerf3, mTTF (termination of mitochondrial transcription (GO:0006393))
Gr28b, trpl, ninaE, trp, TrpA1 (thermosensory behavior (GO:0040040))
